GO term: RNA polymerase I core factor complex
Species: Canis lupus familiaris
Database: Gene Ontology annotations
Description: A RNA polymerase I-specific transcription factor complex that is required for the transcription of rDNA by RNA polymerase I. In yeast the complex consists of Rrn6p, Rrn7p, and Rrn11p.
Identifier: GO:0070860
Parent terms: is a RNA polymerase I transcription regulator complex
Aspect: cellular component
Evidence codes: IBA biological aspect of ancestor; IEA electronic annotation

Genes annotated directly (1):
- TAF1B (TATA-box binding protein associated factor, RNA polymerase I subunit B): part of, IEA; IBA
